Granulosa cell, Undefined
Homo sapiens, CellMarker 2.0

Cell Ontology: CL:0000501
Tissue: Undefined
Condition: normal

Marker genes (4):
- MCAM (melanoma cell adhesion molecule): reported as CD146; company (PMID )
- Follicle regulatory protein: company (PMID )
- Fibronectin: company (PMID )
- CACNA1F (calcium voltage-gated channel subunit alpha1 F): company (PMID )
